Langerhans-cell histiocytosis
Rattus norvegicus, Alliance of Genome Resources disease annotations

A histiocytosis that is characterized by clonal proliferation of Langerhans cells.

Identifier: DOID:2571
Synonyms: generalized histiocytosis; Hand Schueller Christian Disease; Hand Schueller Christian Syndrome; Hand Schüller Christian Disease; Hand Schüller Christian Syndrome; Hashimoto-Pritzger Disease
Parent terms: is a interstitial lung disease; is a histiocytosis
Evidence codes: IEA electronic annotation

Associated genes (1):
- Braf (B-Raf proto-oncogene, serine/threonine kinase): implicated via orthology, IEA based on Braf (Mmu)
